Set: PMC3027158__F7
Species: Homo sapiens
Database: Harmonizome dataset PFOCR Pathway Figure Associations 2024
Description: Biological network of genes linked to the canonical pathway "molecular mechanisms of cancer" that were hypomethylated (fold change >1.5) in zebrafish hepatocellular carcinoma compared to healthy liver (Pathway Figure Optical Character Recognition, )
Study: PMC3027158
Link: https://pfocr.wikipathways.org/figures/PMC3027158__F7.html
Set type: pathway
Association: protein-pathway associations extracted from figures in published literature
Measurement: association by literature curation

Genes (18):
APC, ATM, BAD, BAX, BID, C2, CA1, CP, GRP, JUN, MAX, MDM2, MME, NES, NF1, RBL1, SUFU, TNN
